microRNA set: UAACUCG
Species: Mus musculus
Database: miEAA, miRBase Seed family mature

microRNAs (1):
mmu-miR-6941-3p
